B cells, Blood
Sus scrofa, singleCellBase

Papers: The genomic organization and expression pattern of the low-affinity Fc gamma receptors (FcgammaR) in the G_ttingen minipig
Tissue: Blood

Markers, PMID 30564855 (7):
CD19, CD40, CD79A, CD86, MS4A1, SLA-DRA, SLA-DRB1
